negative regulation of melanin biosynthetic process
Gallus gallus, Gene Ontology annotations

Any process that stops, prevents, or reduces the frequency, rate or extent of the chemical reactions and pathways resulting in the formation of melanin.

Identifier: GO:0048022
Synonyms: down regulation of melanin biosynthetic process; down-regulation of melanin biosynthetic process; downregulation of melanin biosynthetic process; negative regulation of melanin anabolism; negative regulation of melanin biosynthesis; negative regulation of melanin formation
Parent terms: is a regulation of melanin biosynthetic process; is a negative regulation of secondary metabolite biosynthetic process
Regulates: negatively regulates melanin biosynthetic process
Aspect: biological process
Evidence codes: IEA electronic annotation

Genes annotated directly (3):
- ASIP (agouti signaling protein): involved in, IEA
- MFSD12 (major facilitator superfamily domain containing 12): involved in, IEA
- RAPGEF2 (Rap guanine nucleotide exchange factor 2): involved in, IEA
